Organism: Homo sapiens
Source: Harmonizome dataset GAD Gene-Disease Associations
Set type: disease
Association: gene-disease associations curated from genetic association studies
Measurement: genetic association by data aggregation from genome-wide association and other genetic association studies

Genes (7):
ABCB1, ACE, AGT, AGTR1, CNDP1, CYP3A4, CYP3A5

Gene list: renal insufficiency
